Emery-Dreifuss muscular dystrophy
Homo sapiens, Enrichr library Rare Diseases AutoRIF Gene Lists

Set type: genes associated with a disease
Resource: https://amp.pharm.mssm.edu/geneshot/

Genes (185):
ABO, ACE, ACTA1, AKAP1, AKT1, ANKRD2, APC, ATM, ATP2A2, ATR, BAD, BANF1, BANF2, BCAP31, BCL2L1, BCLAF1, BMP4, BRCA1, C2, C9orf72, CAMLG, CAPN3, CAPS, CASP3, CASP6,
CAST, CBLIF, CDKN1A, COL6A1, COL6A2, COL6A3, CREB3, CREBBP, DAG1, DENND2B, DMD, DNASE1L1, DOK7, DRD2, DTNA, EMD, ERBB2, F8, F9, FAS, FH, FHL1, FHOD1, FKTN, FLNA,
FLNC, G6PD, GABRA3, GAP43, GDAP1, GET1, GET3, GJB1, GMCL1, GPR50, GZMB, HDAC3, HECW2, HGS, HP, HRC, HSPA8, IL17C, INA, INS, ISL1, JAG1, KIN, KIT, LAMA2,
LBR, LDB3, LEMD2, LMNA, LMNB1, LMNB2, LMO7, LPA, MAD1L1, MAD2L1, MAL, MALL, MAP7D3, MAPK14, MEF2C, MEF2D, MFN2, MKI67, MLIP, MMP14, MPG, MPI, MPZ, MRTFA, MTM1,
MTOR, MUSK, MYC, MYF5, MYH7, MYL1, MYOD1, MYOG, MYOT, NAP1L1, NAV1, NFATC1, NODAL, NUCLEOLIN, NUP133, NUP153, NUP54, OTC, PABPN1, PAM, PAX3, PAX7, PCM1, PCNA, PGD,
PI3, PIP, PML, PMP22, POLE, PRKDC, PTGS2, RAN, RANBP2, RB1, RBL2, REN, RHO, RHOA, RYR1, RYR2, RYR3, SACS, SCD, SCN5A, SELENON, SEMA3A, SGCE, SIX5, SLA,
SLC9A6, SLITRK1, SMAD2, SMAD3, SMAD6, SOX2, SRC, SREBF1, SRF, ST14, SUN1, SUN2, SYNE1, SYNE2, TAFAZZIN, TGFB2, TIMP1, TIMP2, TIMP3, TLR7, TMEM38A, TMEM43, TMPO, TNF, TOR1AIP1,
TPM3, TRAF3, TRIM32, TRPV4, TTN, TTPA, UCHL3, UTRN, VCP, YTHDC1
